# PMC2695762__F2

Organism: Homo sapiens
Source: Harmonizome dataset PFOCR Pathway Figure Associations 2024
Set type: pathway
Association: protein-pathway associations extracted from figures in published literature
Measurement: association by literature curation

Caspase recruitment domain-containing sensors and adaptors in intestinal innate immunity (Pathway Figure Optical Character Recognition, )

Genes (13):
BCL10 CARD9 MALT1 NOD2 TLR1 TLR2 TLR3 TLR4 TLR5 TLR6 TLR7 TLR8 TLR9

Study: PMC2695762
Link: https://pfocr.wikipathways.org/figures/PMC2695762__F2.html
